glial cell projection elongation (GO:0106091)
Homo sapiens, miEAA, GO Annotations indirect mature

microRNAs (68):
hsa-miR-1207-5p, hsa-miR-1229-3p, hsa-miR-124-3p, hsa-miR-1324, hsa-miR-1343-5p, hsa-miR-17-5p, hsa-miR-185-3p, hsa-miR-26b-5p, hsa-miR-3126-5p, hsa-miR-3150a-3p, hsa-miR-3151-5p, hsa-miR-3166, hsa-miR-3175, hsa-miR-320a-3p, hsa-miR-320b, hsa-miR-320c, hsa-miR-320d, hsa-miR-335-5p, hsa-miR-3691-5p, hsa-miR-3714, hsa-miR-381-3p, hsa-miR-4253, hsa-miR-4278, hsa-miR-4283, hsa-miR-4429,
hsa-miR-4456, hsa-miR-4468, hsa-miR-4489, hsa-miR-4492, hsa-miR-4498, hsa-miR-4505, hsa-miR-4651, hsa-miR-4667-5p, hsa-miR-4700-5p, hsa-miR-4731-5p, hsa-miR-4761-3p, hsa-miR-4763-3p, hsa-miR-5001-5p, hsa-miR-541-3p, hsa-miR-5787, hsa-miR-605-3p, hsa-miR-608, hsa-miR-6132, hsa-miR-654-5p, hsa-miR-6756-5p, hsa-miR-6763-5p, hsa-miR-6766-5p, hsa-miR-6769a-5p, hsa-miR-6769b-5p, hsa-miR-6782-5p,
hsa-miR-6789-5p, hsa-miR-6808-5p, hsa-miR-6824-5p, hsa-miR-6825-5p, hsa-miR-6836-5p, hsa-miR-6862-5p, hsa-miR-6873-5p, hsa-miR-6875-5p, hsa-miR-6893-5p, hsa-miR-762, hsa-miR-7845-5p, hsa-miR-8089, hsa-miR-9-3p, hsa-miR-92a-2-5p, hsa-miR-92a-3p, hsa-miR-92b-3p, hsa-miR-939-5p, hsa-miR-940
